Organism: Rattus norvegicus
Source: Rat Genome Database disease ontology annotations
Evidence codes: IEP expression pattern; IMP mutant phenotype; ISO sequence orthology

Genes annotated directly (51):
- Adk (adenosine kinase): ISO PMID:21964979
- Angpt1 (angiopoietin 1): ISO from CTD PMID:30476904
- App (amyloid beta precursor protein): ISO from CTD PMID:27567873
- Atp7a (ATPase copper transporting alpha): ISO from ClinVar PMID:18414213
- Atrx (ATRX, chromatin remodeler): ISO from ClinVar PMID:23352163
- Bdnf (brain-derived neurotrophic factor): ISO from CTD PMID:21087489
- Bmp4 (bone morphogenetic protein 4): IEP PMID:17696121
- Bmp7 (bone morphogenetic protein 7): IEP PMID:17696121
- Cacna1a (calcium voltage-gated channel subunit alpha1 A): ISO from ClinVar PMID:18597946
- Cd82 (Cd82 molecule): IEP PMID:15277499
- Cpt2 (carnitine palmitoyltransferase 2): ISO from ClinVar PMID:10090476
- Cyp27a1 (cytochrome P450, family 27, subfamily a, polypeptide 1): ISO from ClinVar PMID:10406988
- Dyrk1a (dual specificity tyrosine phosphorylation regulated kinase 1A): ISO from ClinVar PMID:25741868
- Epha4 (Eph receptor A4): ISO PMID:15537875
- Fgf2 (fibroblast growth factor 2): ISO from CTD PMID:21087489
- Gfap (glial fibrillary acidic protein): ISO from CTD PMID:12183020
- Grm8 (glutamate metabotropic receptor 8): ISO from CTD PMID:11226630
- Hivep2 (HIVEP zinc finger 2): ISO from ClinVar PMID:28492532
- Iars2 (isoleucyl-tRNA synthetase 2, mitochondrial): ISO from ClinVar PMID:25741868
- Itga1 (integrin subunit alpha 1): ISO from CTD PMID:12851778
- Itga2 (integrin subunit alpha 2): ISO from CTD PMID:12851778
- Itga4 (integrin subunit alpha 4): ISO from CTD PMID:12851778
- Itga5 (integrin subunit alpha 5): ISO from CTD PMID:12851778
- Itgb1 (integrin subunit beta 1): ISO from CTD PMID:12851778
- Itgb3 (integrin subunit beta 3): ISO from CTD PMID:12851778
- Itgb4 (integrin subunit beta 4): ISO from CTD PMID:12851778
- Kcnk3 (potassium two pore domain channel subfamily K member 3): ISO from CTD PMID:18671295
- Kcnn4 (potassium calcium-activated channel subfamily N member 4): ameliorates, IMP PMID:27174668
- Lamc1 (laminin subunit gamma 1): ISO from CTD PMID:30476904
- Lepr (leptin receptor): ISO from CTD PMID:29191728
- Mapk1 (mitogen activated protein kinase 1): ISO from CTD PMID:19402951
- Mapk3 (mitogen activated protein kinase 3): ISO from CTD PMID:19402951
- Mapt (microtubule-associated protein tau): ISO PMID:19155101
- Naa10 (N(alpha)-acetyltransferase 10, NatA catalytic subunit): ISO from ClinVar PMID:25099252
- Odad3 (outer dynein arm docking complex subunit 3): ISO from ClinVar PMID:25192045
- Pex6 (peroxisomal biogenesis factor 6): ISO from ClinVar PMID:19877282
- Pomgnt1 (protein O-linked mannose N-acetylglucosaminyltransferase 1 (beta 1,2-)): ISO PMID:21970971
- Proc (protein C, inactivator of coagulation factors Va and VIIIa): ISO from ClinVar PMID:24796542
- Psen1 (presenilin 1): ISO from CTD PMID:27567873
- Ptch1 (patched 1): ISO from ClinVar PMID:25637381
- Pten (phosphatase and tensin homolog): ISO from ClinVar PMID:20301661
- Rab5c (RAB5C, member RAS oncogene family): ISO from ClinVar PMID:25741868
- Slc13a5 (solute carrier family 13 member 5): ISO from ClinVar PMID:25741868
- Sncg (synuclein, gamma): ISO PMID:19246516
- Sod1 (superoxide dismutase 1): ISO from CTD PMID:24918341
- Tnfrsf21 (TNF receptor superfamily member 21): ISO from CTD PMID:24113175
- Tnr (tenascin R): ISO from CTD PMID:15120744
- Tubb2a (tubulin, beta 2A class IIa): ISO from ClinVar PMID:25741868
- Vim (vimentin): IEP PMID:21958862; IMP PMID:15684657
- Vip (vasoactive intestinal peptide): ISO PMID:21281617
- Zeb2 (zinc finger E-box binding homeobox 2): IMP PMID:34852714

Genes annotated directly: ISO from ClinVar (6):
Mbd5, Gata3, Med13l, Atp13a2, Trrap, Abca4

Shown not to apply (1):
- Epha4 : no association, ISO PMID:20170651

Disease: Gliosis
The production of a dense fibrous network of neuroglia; includes astrocytosis, which is a proliferation of astrocytes in the area of a degenerative lesion.
Identifier: DOID:9007402
Synonyms: Astrocytosis; astrogliosis; Glioses; reactive astrogliosis
Parent terms: is a Pathologic Processes
